Organism: Homo sapiens
Source: miEAA, miRTarBase mature

microRNAs (37):
hsa-miR-373-5p hsa-miR-371b-5p hsa-miR-1233-3p hsa-miR-500b-3p hsa-miR-5587-5p hsa-miR-383-3p hsa-miR-3646 hsa-miR-616-5p hsa-miR-6760-3p hsa-miR-3617-3p hsa-miR-4778-3p hsa-miR-129-5p hsa-miR-1199-5p hsa-miR-4659a-3p hsa-miR-6740-3p hsa-miR-888-5p hsa-miR-141-5p hsa-miR-3613-3p hsa-miR-133a-3p hsa-miR-6748-3p hsa-miR-3182 hsa-miR-3912-5p hsa-miR-3662 hsa-miR-3065-3p hsa-miR-1225-3p
hsa-miR-7850-5p hsa-miR-432-5p hsa-miR-34c-3p hsa-miR-133b hsa-miR-8064 hsa-miR-5699-3p hsa-miR-7152-5p hsa-miR-6751-3p hsa-miR-4421 hsa-miR-4303 hsa-miR-9-5p hsa-miR-4659b-3p

microRNA set: RNF103-CHMP3
